Organism: Homo sapiens
Source: Harmonizome dataset DrugBank Drug Targets
Set type: drug
Association: protein-drug associations by manual literature curation
Measurement: association by literature curation

Genes (8):
PDE4C ADORA1 ADORA2A PDE7A PDE4B PDE4D PDE4A PDE7B

Gene list: Dyphylline
An oxopurine that is theophylline bearing a 2,3-dihydroxypropyl group at the 7 position. It has broncho- and vasodilator properties, and is used in the treatment of asthma, cardiac dyspnea, and bronchitis. It is also an ingredient in preparations that have been promoted for coughs. (Chemical Entities of Biological Interest Ontology, CHEBI_4728)
Link: http://www.drugbank.ca/drugs/DB00651
